Disease: generalized epilepsy-paroxysmal dyskinesia syndrome
Species: Homo sapiens
Database: GenCC gene-disease validity submissions
Identifier: MONDO:0012276

Genes (1):
- KCNMA1 (potassium calcium-activated channel subfamily M alpha 1): definitive (autosomal dominant, Ambry Genetics); moderate (autosomal recessive, ClinGen) PMID:27567911 PMID:29545233; definitive (autosomal dominant, ClinGen) PMID:15937479 PMID:26195193; strong (autosomal dominant, Illumina) PMID:15194823 PMID:15937479; 4 more
